cataract 9 multiple types
Xenopus laevis, Alliance of Genome Resources disease annotations

A cataract that has material basis in autosomal recessive or autosomal dominant inheritance of heterozygous or homozygous mutation in the CRYAA gene, which encodes alpha-A-crystallin, on chromosome 21q22.

Identifier: DOID:0110266
Synonyms: Cataract 9, multiple types, with or without microcornea; CRYAA-related disorder; CTRCT9
Parent terms: is a autosomal dominant disease; is a autosomal recessive disease; is a cataract
Evidence codes: IEA electronic annotation

Associated genes (4):
- pitx3.L (paired like homeodomain 3 L homeolog): implicated via orthology, IEA based on PITX3 (Hsa)
- pitx3.S (paired like homeodomain 3 S homeolog): implicated via orthology, IEA based on PITX3 (Hsa)
- cryaa.S (crystallin alpha A S homeolog): implicated via orthology, IEA based on CRYAA (Hsa)
- cryaa.L (crystallin alpha A L homeolog): implicated via orthology, IEA based on CRYAA (Hsa)
